GO term: small nuclear ribonucleoprotein complex
Species: Dictyostelium discoideum
Database: Gene Ontology annotations
Description: A ribonucleoprotein complex that contains at least one RNA of the small nuclear RNA (snRNA) class and as well as its associated proteins. These are typically named after the snRNA(s) they contain, e.g. U1 snRNP, U4/U6 snRNP, or 7SK snRNP. Many, of these complexes become part of the spliceosome involved in splicing of nuclear mRNAs. Others are involved in regulation of transcription elongation or 3'-end processing of replication-dependent histone pre-mRNAs.
Identifier: GO:0030532
Synonyms: small nuclear ribonucleoprotein; snRNP
Parent terms: is a Sm-like protein family complex; is a nuclear protein-containing complex; is a ribonucleoprotein complex
Child terms with annotated genes: spliceosomal snRNP complex (51)
Aspect: cellular component
Evidence codes: IEA electronic annotation; ISS sequence or structural similarity

Genes annotated directly (3):
- snrpD2 (LSM domain-containing protein): part of, IEA; ISS
- DDB_G0289453 (LSM domain-containing protein): part of, ISS
- snrpB2 (U2 small nuclear ribonucleoprotein B): part of, IEA

Further genes annotated to more specific terms (48):
sf3b4, sf3a1, prpf4, lsm6, snrpD3, snrpb, phf5a, sf3b2, snrpC, snrpA1, prpf39, lsm8, DDB_G0270344, DDB_G0293596, prpf31, DDB_G0283361, lsm7, lsm4, lsm3, DDB_G0294559, DDB_G0289547, sf3a3, sf3a2, lsm2, sf3b3,
snrpD1, eftud2, lsm5, prpf3, wdr57, sf3b5, snrp70, prp18, snrpF, ascc3l, DDB_G0281621, DDB_G0280121, txnl4a, prpf8, prp40, crop, DDB_G0269300, snrpG, capB, snrpE, prpf6, sf3b1, nhp2l1
